MYCN (MYCN proto-oncogene, bHLH transcription factor) (part 2 of 4)
Homo sapiens, TFLink, small- and large-scale evidence

Targets, continued:
EEF1E1 EEF1E1-BLOC1S5 EEF1G EEF2 EEF2K EEF2KMT EEFSEC EEIG1 EEIG2 EEPD1 EFCAB10 EFCAB11 EFCAB12 EFCAB13 EFCAB14 EFCAB5 EFCAB6 EFCAB7 EFCC1 EFEMP1 EFEMP2 EFHB EFHC1 EFHC2 EFHD1
EFHD2 EFL1 EFNA1 EFNA2 EFNA3 EFNA4 EFNA5 EFNB1 EFNB2 EFNB3 EFR3A EFR3B EFS EFTUD2 EGF EGFL7 EGFL8 EGFLAM EGFR EGLN1 EGLN2 EGLN3 EGR1 EGR2 EGR3
EGR4 EHBP1 EHBP1L1 EHD1 EHD2 EHD3 EHD4 EHF EHHADH EHMT1 EHMT2 EI24 EID1 EID2 EID2B EIF1 EIF1AD EIF1AX EIF1B EIF2A EIF2AK1 EIF2AK2 EIF2AK3 EIF2AK4 EIF2B1
EIF2B2 EIF2B3 EIF2B4 EIF2B5 EIF2D EIF2S1 EIF2S2 EIF2S3 EIF3A EIF3B EIF3D EIF3E EIF3F EIF3G EIF3H EIF3I EIF3J EIF3K EIF3L EIF3M EIF4A1 EIF4A2 EIF4A3 EIF4B EIF4E
EIF4E1B EIF4E2 EIF4E3 EIF4EBP1 EIF4EBP2 EIF4EBP3 EIF4ENIF1 EIF4G1 EIF4G2 EIF4G3 EIF4H EIF5 EIF5A EIF5A2 EIF5B EIF6 EIPR1 ELAC1 ELAC2 ELANE ELAPOR1 ELAPOR2 ELAVL1 ELAVL2 ELAVL3
ELAVL4 ELF1 ELF2 ELF3 ELF4 ELFN1 ELFN2 ELK1 ELK3 ELK4 ELL ELL2 ELL3 ELMO1 ELMO2 ELMO3 ELMOD1 ELMOD2 ELMOD3 ELN ELOA ELOA3P ELOB ELOC ELOF1
ELOVL1 ELOVL2 ELOVL3 ELOVL4 ELOVL5 ELOVL6 ELOVL7 ELP1 ELP2 ELP3 ELP4 ELP5 ELP6 EMB EMC1 EMC10 EMC2 EMC3 EMC4 EMC6 EMC7 EMC8 EMC9 EMD EME1
EME2 EMG1 EMID1 EMILIN1 EMILIN2 EMILIN3 EML1 EML2 EML3 EML4 EML5 EML6 EMP1 EMP2 EMP3 EMSY EMX1 EMX2 EN1 EN2 ENAH ENC1 ENDOD1 ENDOG ENDOU
ENDOV ENG ENGASE ENHO ENKD1 ENKUR ENO1 ENO2 ENO3 ENO4 ENOPH1 ENOSF1 ENOX1 ENOX2 ENPEP ENPP1 ENPP2 ENPP3 ENPP5 ENPP6 ENPP7 ENSA ENTPD1 ENTPD2 ENTPD4
ENTPD5 ENTPD6 ENTPD7 ENTPD8 ENTR1 ENTREP1 ENTREP2 ENTREP3 ENY2 EOGT EOLA1 EOLA2 EOMES EP300 EP400 EP400P1 EPAS1 EPB41 EPB41L1 EPB41L2 EPB41L3 EPB41L4A EPB41L4B EPB41L5 EPB42
EPC1 EPC2 EPCAM EPCIP EPDR1 EPG5 EPGN EPHA1 EPHA10 EPHA2 EPHA3 EPHA4 EPHA5 EPHA6 EPHA7 EPHA8 EPHB1 EPHB2 EPHB3 EPHB4 EPHB6 EPHX1 EPHX2 EPHX3 EPHX4
EPM2A EPM2AIP1 EPN1 EPN2 EPN3 EPO EPOP EPOR EPRS1 EPS15 EPS15L1 EPS8 EPS8L1 EPS8L2 EPS8L3 EPSTI1 EPX ERAL1 ERAP1 ERAP2 ERBB2 ERBB3 ERBB4 ERBIN ERC1
ERC2 ERCC1 ERCC2 ERCC3 ERCC4 ERCC5 ERCC6 ERCC6L ERCC6L2 ERCC8 EREG ERF ERFE ERFL ERG ERG28 ERGIC1 ERGIC2 ERGIC3 ERH ERI1 ERI2 ERI3 ERICH1 ERICH5
ERICH6 ERICH6B ERLEC1 ERLIN1 ERLIN2 ERMAP ERMARD ERMN ERMP1 ERN1 ERN2 ERO1A ERO1B ERP29 ERP44 ERRFI1 ERV3-1 ERVFRD-1 ERVK3-1 ERVMER34-1 ESAM ESCO1 ESCO2 ESD ESF1
ESM1 ESPL1 ESPN ESPNL ESR1 ESR2 ESRP1 ESRP2 ESRRA ESRRB ESRRG ESS2 ESYT1 ESYT2 ESYT3 ETAA1 ETF1 ETFA ETFB ETFBKMT ETFDH ETFRF1 ETHE1 ETNK1 ETNK2
ETNPPL ETS1 ETS2 ETV1 ETV2 ETV3 ETV3L ETV4 ETV5 ETV6 EVA1A EVA1B EVA1C EVC EVC2 EVI2A EVI5 EVI5L EVL EVPL EVPLL EWSR1 EXD1 EXD2 EXD3
EXO1 EXO5 EXOC1 EXOC1L EXOC2 EXOC3 EXOC3L1 EXOC3L4 EXOC4 EXOC5 EXOC6 EXOC6B EXOC7 EXOC8 EXOG EXOSC1 EXOSC10 EXOSC2 EXOSC3 EXOSC4 EXOSC5 EXOSC6 EXOSC7 EXOSC8 EXOSC9
EXPH5 EXT1 EXT2 EXTL1 EXTL2 EXTL3 EYA1 EYA2 EYA3 EYA4 EYS EZH1 EZH2 EZR F10 F11 F11R F12 F2 F2R F2RL1 F2RL2 F2RL3 F3 F5
F7 F8 FA2H FAABTP FAAH FAAP100 FAAP20 FAAP24 FABP3 FABP5 FABP6 FADD FADS1 FADS2 FADS3 FADS6 FAF1 FAF2 FAH FAHD1 FAHD2A FAHD2B FAIM FAIM2 FAM107A
FAM107B FAM110A FAM110B FAM110C FAM111A FAM111B FAM114A1 FAM114A2 FAM117A FAM117B FAM120A FAM120A2P FAM120AOS FAM120B FAM120C FAM124A FAM124B FAM131A FAM131B FAM131C FAM133A FAM133B FAM135A FAM135B FAM13A
FAM13B FAM13C FAM149A FAM149B1 FAM151B FAM153B FAM156A FAM161A FAM161B FAM162A FAM163A FAM163B FAM167A FAM168A FAM168B FAM169A FAM170B FAM171A1 FAM171A2 FAM171B FAM174A FAM174B FAM174C FAM177A1 FAM177B
FAM178B FAM181B FAM182B FAM184A FAM184B FAM185A FAM186A FAM186B FAM187A FAM187B FAM193A FAM193B FAM199X FAM204A FAM209A FAM20A FAM20B FAM20C FAM216A FAM217A FAM217B FAM218A FAM219A FAM219B FAM220A
FAM221A FAM221B FAM222A FAM222B FAM227A FAM227B FAM228B FAM229A FAM229B FAM234A FAM234B FAM240B FAM240C FAM241A FAM241B FAM24B FAM32A FAM3A FAM3C FAM3D FAM43A FAM43B FAM47E FAM50A FAM50B
FAM53A FAM53B FAM53C FAM76A FAM76B FAM78A FAM78B FAM81A FAM86B1 FAM86B2 FAM86C1P FAM89A FAM89B FAM8A1 FAM90A1 FAM91A1 FAM9B FAN1 FANCA FANCB FANCC FANCD2 FANCD2OS FANCE FANCG
FANCI FANCL FANCM FANK1 FAP FAR1 FAR2 FARP1 FARP2 FARS2 FARSA FARSB FAS FASN FASTK FASTKD1 FASTKD2 FASTKD3 FASTKD4 FASTKD5 FAT1 FAT2 FAT3 FAT4 FAU
FAXC FAXDC2 FBF1 FBH1 FBL FBLIM1 FBLL1 FBLN1 FBLN2 FBLN5 FBLN7 FBN1 FBN2 FBN3 FBP2 FBRS FBRSL1 FBXL12 FBXL13 FBXL14 FBXL15 FBXL16 FBXL17 FBXL18 FBXL19
FBXL2 FBXL20 FBXL22 FBXL3 FBXL4 FBXL5 FBXL6 FBXL7 FBXL8 FBXL9P FBXO10 FBXO11 FBXO15 FBXO16 FBXO17 FBXO2 FBXO21 FBXO22 FBXO24 FBXO25 FBXO27 FBXO28 FBXO3 FBXO30 FBXO31
FBXO32 FBXO33 FBXO34 FBXO36 FBXO38 FBXO4 FBXO41 FBXO42 FBXO43 FBXO44 FBXO45 FBXO46 FBXO48 FBXO5 FBXO6 FBXO7 FBXO8 FBXO9 FBXW10B FBXW11 FBXW2 FBXW4 FBXW5 FBXW7 FBXW8
FBXW9 FCER1G FCF1 FCGR2A FCGR3A FCGRT FCHO1 FCHO2 FCHSD1 FCHSD2 FCMR FCN1 FCRL3 FCRL4 FCRL6 FCRLA FCRLB FCSK FDFT1 FDPS FDX1 FDX2 FDXACB1 FDXR FECH
FEM1A FEM1B FEM1C FEN1 FER FER1L5 FERMT1 FERMT2 FERMT3 FERRY3 FES FEV FEZ1 FEZ2 FEZF1 FEZF2 FFAR2 FFAR3 FGD1 FGD2 FGD3 FGD4 FGD5 FGD6 FGF1
FGF10 FGF11 FGF12 FGF13 FGF14 FGF17 FGF18 FGF19 FGF2 FGF21 FGF22 FGF3 FGF4 FGF5 FGF6 FGF7 FGF8 FGF9 FGFBP2 FGFBP3 FGFR1 FGFR1OP2 FGFR2 FGFR3 FGFR4
FGFRL1 FGGY FGL1 FGR FH FHAD1 FHDC1 FHIP1A FHIP1B FHIP2A FHIP2B FHIT FHL1 FHL2 FHL3 FHOD1 FHOD3 FIBCD1 FIBIN FIBP FICD FIG4 FIGLA FIGN FIGNL1
FILIP1 FILIP1L FIMP1 FIP1L1 FIRRM FIS1 FITM1 FITM2 FIZ1 FJX1 FKBP10 FKBP11 FKBP14 FKBP15 FKBP1A FKBP1B FKBP1C FKBP2 FKBP3 FKBP4 FKBP5 FKBP7 FKBP8 FKBP9 FKBPL
FKRP FKTN FLACC1 FLAD1 FLCN FLI1 FLII FLNA FLNB FLNC FLOT1 FLOT2 FLRT1 FLRT2 FLRT3 FLT1 FLT3 FLT3LG FLT4 FLVCR1 FLVCR2 FLYWCH1 FLYWCH2 FMC1 FMN1
FMN2 FMNL1 FMNL2 FMNL3 FMO1 FMO4 FMO5 FMOD FMR1 FN1 FN3K FN3KRP FNBP1 FNBP1L FNBP4 FNDC1 FNDC10 FNDC11 FNDC3A FNDC3B FNDC4 FNDC5 FNDC8 FNDC9 FNIP1
FNIP2 FNTA FNTB FOCAD FOLH1 FOLR3 FOS FOSB FOSL1 FOSL2 FOXA1 FOXA3 FOXC1 FOXC2 FOXD1 FOXD2 FOXD3 FOXD4 FOXF1 FOXG1 FOXH1 FOXI1 FOXJ1 FOXJ2 FOXJ3
FOXK1 FOXK2 FOXL1 FOXL3 FOXM1 FOXN2 FOXN3 FOXN4 FOXO1 FOXO3 FOXO4 FOXO6 FOXP1 FOXP2 FOXP4 FOXQ1 FOXRED1 FOXRED2 FOXS1 FPGS FPGT FPR1 FPR2 FRA10AC1 FRAS1
FRAT1 FRAT2 FREM1 FREM2 FREM3 FREY1 FRG1 FRMD1 FRMD3 FRMD4A FRMD4B FRMD5 FRMD6 FRMD7 FRMD8 FRMPD1 FRMPD2 FRMPD4 FRRS1 FRS2 FRS3 FRY FRYL FRZB FSAF1
FSBP FSCN1 FSCN3 FSD1 FSD1L FSIP1 FSIP2 FST FSTL1 FSTL3 FSTL4 FSTL5 FTCD FTCDNL1 FTH1 FTL FTMT FTO FTSJ1 FTSJ3 FUBP1 FUBP3 FUCA1 FUCA2 FUNDC1
FUNDC2 FUOM FURIN FUS FUT1 FUT3 FUT4 FUT6 FUT8 FUT9 FUZ FXN FXR1 FXR2 FXYD1 FXYD3 FXYD4 FXYD5 FXYD6 FXYD7 FYB1 FYCO1 FYN FYRD1 FYTTD1
FZD1 FZD2 FZD3 FZD4 FZD5 FZD6 FZD7 FZD8 FZD9 FZR1 G0S2 G2E3 G3BP1 G3BP2 G6PC3 G6PD GAA GAB1 GAB2 GAB3 GABARAP GABARAPL1 GABARAPL2 GABBR1 GABBR2
GABPA GABPB1 GABPB2 GABRA1 GABRA2 GABRA4 GABRA5 GABRA6 GABRB1 GABRB2 GABRB3 GABRE GABRG2 GABRG3 GABRP GABRR1 GABRR2 GABRR3 GAD1 GAD2 GADD45A GADD45B GADD45G GADD45GIP1 GADL1
GAK GAL GAL3ST1 GAL3ST2 GAL3ST3 GALC GALE GALK1 GALK2 GALM GALNS GALNT1 GALNT10 GALNT11 GALNT12 GALNT13 GALNT14 GALNT15 GALNT16 GALNT17 GALNT18 GALNT2 GALNT4 GALNT6 GALNT7
GALNT8 GALNT9 GALNTL6 GALP GALR1 GALR2 GALT GAMT GAN GANAB GANC GAP43 GAPDH GAPVD1 GAR1 GAREM1 GAREM2 GARIN1B GARIN2 GARIN5A GARNL3 GARRE1 GARS1 GART GAS1
GAS2 GAS2L1 GAS2L3 GAS6 GAS7 GASK1A GASK1B GATA1 GATA2 GATA3 GATA4 GATA5 GATA6 GATAD1 GATAD2A GATAD2B GATB GATC GATD1 GATD3 GATD3B GATM GBA1 GBA2 GBE1
GBF1 GBGT1 GBP2 GBP3 GBP4 GBP5 GBX1 GBX2 GCA GCAT GCC1 GCC2 GCDH GCFC2 GCGR GCH1 GCHFR GCK GCKR GCLC GCLM GCN1 GCNT1 GCNT2 GCNT3
GCNT4 GCSAML GCSH GDAP1 GDAP1L1 GDAP2 GDE1 GDF1 GDF10 GDF11 GDF15 GDF5 GDF6 GDF9 GDI1 GDI2 GDNF GDPD1 GDPD2 GDPD3 GDPD4 GDPD5 GDPGP1 GEM GEMIN2
GEMIN4 GEMIN5 GEMIN6 GEMIN7 GEMIN8 GEN1 GET1 GET3 GET4 GFAP GFER GFI1 GFI1B GFM1 GFM2 GFOD1 GFOD2 GFPT1 GFPT2 GFRA1 GFRA2 GFRA3 GFRA4 GFUS GFY
GGA1 GGA2 GGA3 GGACT GGCT GGCX GGH GGN GGNBP2 GGPS1 GGT1 GGT5 GGT6 GGT7 GGTLC1 GH1 GH2 GHDC GHITM GHR GHRHR GID4 GID8 GIGYF1 GIGYF2
GIMAP2 GIMAP6 GIMAP7 GIMAP8 GIN1 GINM1 GINS1 GINS2 GINS3 GINS4 GIP GIPC1 GIPC2 GIPC3 GIPR GIT1 GIT2 GJA3 GJA5 GJB1 GJB2 GJB3 GJB6 GJC1 GJC2
GJC3 GJD2 GJD4 GJE1 GK GK2 GK3 GK5 GKAP1 GLA GLB1 GLB1L GLB1L2 GLB1L3 GLCCI1 GLCE GLDC GLDN GLE1 GLG1 GLI1 GLI2 GLI3 GLI4 GLIPR1
GLIPR1L1 GLIPR1L2 GLIPR2 GLIS1 GLIS2 GLIS3 GLMN GLMP GLO1 GLOD4 GLP1R GLP2R GLRA1 GLRA3 GLRB GLRX GLRX2 GLRX3 GLRX5 GLS GLS2 GLT1D1 GLT6D1 GLT8D1 GLT8D2
GLTP GLUD1 GLUD2 GLUL GLYATL1 GLYATL2 GLYCTK GLYR1 GM2A GMCL1 GMDS GMEB1 GMEB2 GMFB GMFG GMIP GML GMNC GMNN GMPPA GMPPB GMPR GMPR2 GMPS GNA11
GNA12 GNA13 GNA15 GNAI1 GNAI2 GNAI3 GNAL GNAO1 GNAQ GNAS GNAT1 GNAT2 GNAZ GNB1 GNB1L GNB2 GNB3 GNB4 GNB5 GNE GNG10 GNG11 GNG12 GNG2 GNG3
GNG4 GNG5 GNG7 GNG8 GNGT1 GNGT2 GNL1 GNL2 GNL3 GNL3L GNLY GNMT GNPAT GNPDA1 GNPDA2 GNPNAT1 GNPTAB GNPTG GNS GOLGA1 GOLGA2 GOLGA3 GOLGA4 GOLGA5 GOLGA6A
GOLGA6L2 GOLGA6L9 GOLGA7 GOLGA7B GOLGA8A GOLGA8B GOLGB1 GOLIM4 GOLM1 GOLM2 GOLPH3 GOLPH3L GOLT1A GOLT1B GON4L GON7 GOPC GORAB GORASP1 GORASP2 GOSR1 GOSR2 GOT1 GOT1L1 GOT2
GP2 GP6 GPA33 GPAA1 GPALPP1 GPAM GPANK1 GPAT3 GPAT4 GPATCH1 GPATCH11 GPATCH2 GPATCH2L GPATCH3 GPATCH4 GPATCH8 GPBAR1 GPBP1 GPBP1L1 GPC1 GPC2 GPC3 GPC4 GPC5 GPC6
GPCPD1 GPD1 GPD1L GPD2 GPER1 GPHA2 GPHB5 GPHN GPHRA GPHRB GPI GPKOW GPLD1 GPM6A GPM6B GPN1 GPN2 GPN3 GPNMB GPR101 GPR107 GPR108 GPR119 GPR12 GPR132
GPR135 GPR137 GPR137B GPR137C GPR139 GPR143 GPR146 GPR148 GPR153 GPR155 GPR156 GPR157 GPR158 GPR15LG GPR160 GPR161 GPR162 GPR17 GPR173 GPR176 GPR180 GPR19 GPR21 GPR22 GPR26
GPR27 GPR3 GPR33 GPR35 GPR37 GPR37L1 GPR39 GPR4 GPR42 GPR6 GPR61 GPR63 GPR68 GPR83 GPR85 GPR87 GPRASP1 GPRASP3 GPRC5A GPRC5B GPRC5C GPRC5D GPRIN1 GPRIN2 GPRIN3
GPS1 GPS2 GPSM1 GPSM2 GPSM3 GPT GPT2 GPX1 GPX2 GPX3 GPX4 GPX5 GPX7 GPX8 GRAMD1A GRAMD1B GRAMD1C GRAMD2A GRAMD2B GRAMD4 GRAP2 GRB10 GRB14 GRB2 GRB7
GREB1 GREB1L GREM1 GREM2 GREP1 GRHL1 GRHL2 GRHL3 GRHPR GRIA1 GRIA2 GRIA3 GRIA4 GRID1 GRID2 GRID2IP GRIFIN GRIK1 GRIK2 GRIK3 GRIK4 GRIK5 GRIN1 GRIN2A GRIN2B
GRIN2C GRIN3A GRIN3B GRINA GRIP1 GRIP2 GRIPAP1 GRK1 GRK2 GRK3 GRK4 GRK5 GRK6 GRM1 GRM2 GRM3 GRM4 GRM5 GRM6 GRM7 GRM8 GRN GRPEL1 GRPEL2 GRPR
GRSF1 GRTP1 GRWD1 GRXCR2 GSAP GSC GSDMA GSDMB GSDMC GSDMD GSDME GSE1 GSG1 GSG1L GSK3A GSK3B GSKIP GSN GSPT1 GSPT2 GSR GSS GSTA4 GSTCD GSTK1
GSTM1 GSTM2 GSTM3 GSTM4 GSTM5 GSTO1 GSTO2 GSTP1 GSTZ1 GSX1 GSX2 GTF2A1 GTF2A1L GTF2A2 GTF2B GTF2E1 GTF2E2 GTF2F1 GTF2F2 GTF2H1 GTF2H2C GTF2H3 GTF2H4 GTF2H5 GTF2I
GTF2IRD1 GTF2IRD2 GTF2IRD2B GTF3A GTF3C1 GTF3C2 GTF3C3 GTF3C4 GTF3C5 GTF3C6 GTPBP1 GTPBP10 GTPBP2 GTPBP3 GTPBP4 GTPBP6 GTPBP8 GTSE1 GTSF1 GTSF1L GUCD1 GUCY1A1 GUCY1A2 GUCY1B1 GUF1
GUK1 GULP1 GUSB GVQW3 GXYLT1 GXYLT2 GYG1 GYG2 GYS1 GZF1 H1-0 H1-1 H1-10 H1-2 H1-3 H1-4 H1-5 H2AC11 H2AC12 H2AC14 H2AC18 H2AC20 H2AC21 H2AC25 H2AC4
H2AC6 H2AC7 H2AX H2AZ1 H2AZ2 H2BC11 H2BC12 H2BC13 H2BC14 H2BC15 H2BC17 H2BC18 H2BC21 H2BC26 H2BC3 H2BC4 H2BC5 H2BC9 H2BW2 H3-3A H3C1 H3C15 H4C1 H6PD HAAO
HABP2 HABP4 HACD1 HACD2 HACD3 HACE1 HACL1 HACL2 HADH HADHA HADHB HAGH HAGHL HAL HAMP HAND1 HAND2 HAO2 HAP1 HAPLN1 HAPLN3 HAPLN4 HAPSTR1 HARBI1 HARS1
HARS2 HAS1 HAS2 HAS3 HASPIN HAT1 HAUS1 HAUS2 HAUS3 HAUS4 HAUS5 HAUS6 HAUS7 HAUS8 HAVCR2 HAX1 HBA1 HBEGF HBM HBP1 HBQ1 HBS1L HCAR1 HCAR2 HCCS
HCFC1 HCFC1R1 HCFC2 HCK HCLS1 HCN1 HCN2 HCN3 HCRTR1 HCST HDAC1 HDAC10 HDAC11 HDAC2 HDAC3 HDAC4 HDAC5 HDAC6 HDAC7 HDAC8 HDAC9 HDC HDDC2 HDDC3 HDGF
HDGFL1 HDGFL2 HDGFL3 HDHD2 HDHD3 HDHD5 HDIP1 HDLBP HDX HEATR1 HEATR3 HEATR4 HEATR5A HEATR5B HEATR6 HEBP1 HEBP2 HECA HECTD1 HECTD2 HECTD3 HECTD4 HECW1 HECW2 HEG1
HELB HELLS HELQ HELT HELZ HELZ2 HEMK1 HEMK2 HENMT1 HEPACAM2 HERC1 HERC2 HERC3 HERC4 HERC5 HERC6 HERPUD1 HERPUD2 HES1 HES2 HES3 HES4 HES5 HES6 HES7
HESX1 HEXA HEXB HEXD HEXIM1 HEXIM2 HEY1 HEY2 HEYL HFE HFM1 HGD HGF HGFAC HGH1 HGS HGSNAT HHAT HHEX HHIP HHIPL1 HHIPL2 HHLA1 HHLA2 HIBADH
HIBCH HIC1 HIC2 HID1 HIF1A HIF1AN HIF3A HIGD1A HIGD1B HIGD2A HIGD2B HIKESHI HILPDA HINFP HINT1 HINT2 HINT3 HIP1 HIP1R HIPK1 HIPK2 HIPK3 HIRA HIRIP3 HIVEP1
HIVEP2 HIVEP3 HJURP HJV HK1 HK2 HK3 HKDC1 HLA-A HLA-B HLA-C HLA-DMA HLA-DMB HLA-DOA HLA-DPA1 HLA-DQB2 HLA-DRB1 HLA-E HLA-F HLA-G HLCS HLF HLTF HLX HM13
HMBOX1 HMBS HMCES HMCN1 HMCN2 HMG20A HMG20B HMGA1 HMGA2 HMGB1 HMGB2 HMGB3 HMGCL HMGCLL1 HMGCR HMGCS1 HMGN1 HMGN2 HMGN3 HMGN4 HMGN5 HMGXB3 HMGXB4 HMMR HMOX1
HMOX2 HMX1 HMX3 HNF1A HNF1B HNF4A HNF4G HNMT HNRNPA0 HNRNPA1 HNRNPA2B1 HNRNPA3 HNRNPAB HNRNPC HNRNPCL1 HNRNPD HNRNPDL HNRNPF HNRNPH1 HNRNPH2 HNRNPH3 HNRNPK HNRNPL HNRNPLL HNRNPM
HNRNPR HNRNPU HNRNPUL1 HNRNPUL2 HNRNPUL2-BSCL2 HOGA1 HOMER1 HOMER2 HOMER3 HOMEZ HOOK1 HOOK2 HOOK3 HOPX HORMAD1 HORMAD2 HOXA1 HOXA11 HOXA13 HOXA2 HOXA3 HOXA4 HOXA5 HOXA6 HOXA7
HOXA9 HOXB2 HOXB3 HOXB4 HOXB5 HOXB6 HOXB7 HOXB8 HOXB9 HOXC10 HOXC12 HOXC13 HOXC4 HOXC5 HOXC6 HOXC8 HOXC9 HOXD1 HOXD10 HOXD11 HOXD12 HOXD13 HOXD3 HOXD8 HOXD9
HP HP1BP3 HPCA HPCAL1 HPCAL4 HPD HPDL HPF1 HPGD HPN HPRT1 HPS1 HPS3 HPS4 HPS5 HPS6 HPSE HPSE2 HPX HR HRAS HRC HRCT1 HRH1 HRH2
HRH3 HRK HROB HS1BP3 HS2ST1 HS3ST1 HS3ST2 HS3ST3A1 HS3ST3B1 HS3ST4 HS3ST5 HS6ST1 HS6ST2 HS6ST3 HSBP1 HSBP1L1 HSCB HSD11B1L HSD11B2 HSD17B1 HSD17B10 HSD17B11 HSD17B12 HSD17B14 HSD17B2
HSD17B3 HSD17B4 HSD17B6 HSD17B7 HSD17B8 HSD3B2 HSD3B7 HSDL1 HSDL2 HSF1 HSF2 HSF2BP HSF4 HSF5 HSH2D HSP90AA1 HSP90AB1 HSP90B1 HSPA12A HSPA12B HSPA13 HSPA14 HSPA1A HSPA1B HSPA2
HSPA4 HSPA4L HSPA5 HSPA6 HSPA8 HSPA9 HSPB1 HSPB3 HSPB6 HSPB7 HSPB8 HSPB9 HSPBAP1 HSPBP1 HSPD1 HSPE1 HSPE1-MOB4 HSPG2 HSPH1 HTATIP2 HTATSF1 HTD2 HTR1A HTR1B HTR1D
HTR1E HTR1F HTR2A HTR2B HTR3A HTR3D HTR4 HTR5A HTR6 HTR7 HTRA1 HTRA2 HTRA4 HTT HUNK HUS1 HUWE1 HVCN1 HYAL2 HYAL3 HYAL4 HYCC1 HYCC2 HYDIN HYI
HYKK HYLS1 HYOU1 HYPK IAH1 IARS1 IARS2 IBA57 IBTK ICA1 ICA1L ICAM1 ICAM2 ICAM3 ICAM4 ICAM5 ICE1 ICE2 ICMT ID1 ID2 ID3 ID4 IDE IDH1
IDH2 IDH3A IDH3B IDH3G IDI1 IDI2 IDNK IDO1 IDS IDUA IER2 IER3 IER3IP1 IER5 IER5L IFFO1 IFFO2 IFI16 IFI27 IFI27L1 IFI27L2 IFI30 IFI35 IFI44 IFI44L
IFI6 IFIH1 IFIT2 IFIT3 IFIT5 IFITM1 IFITM10 IFITM2 IFITM3 IFITM5 IFNAR1 IFNAR2 IFNG IFNGR1 IFNGR2 IFRD1 IFRD2 IFT122 IFT140 IFT172 IFT20 IFT22 IFT25 IFT27 IFT38
IFT43 IFT46 IFT52 IFT54 IFT56 IFT57 IFT70A IFT70B IFT74 IFT80 IFT81 IFT88 IFTAP IGBP1 IGDCC3 IGDCC4 IGF1 IGF1R IGF2 IGF2BP1 IGF2BP2 IGF2BP3 IGF2R IGFALS IGFBP1
IGFBP2 IGFBP3 IGFBP4 IGFBP5 IGFBP6 IGFBP7 IGFBPL1 IGFL1 IGFL2 IGFL4 IGFLR1 IGFN1 IGHD1-1 IGHD3-3 IGHD6-13 IGHG3 IGHJ3 IGHJ4 IGHMBP2 IGHV1-2 IGHV1-24 IGHV1-3 IGHV1-46 IGHV1-58 IGHV2-5
IGHV3-21 IGHV3-23 IGHV3-38 IGHV3-49 IGHV3-66 IGHV3-72 IGHV4-39 IGHV6-1 IGHV7-81 IGKC IGKV1-8 IGKV1D-8 IGKV3-11 IGKV3-20 IGKV5-2 IGKV6D-41 IGLC2 IGLJ1 IGLJ2 IGLJ3 IGLJ4 IGLV1-36 IGLV1-40 IGLV1-47 IGLV1-51
IGLV2-18 IGLV2-23 IGLV2-33 IGLV2-8 IGLV3-1 IGLV3-12 IGLV3-16 IGLV3-19 IGLV3-21 IGLV3-22 IGLV3-25 IGLV3-27 IGLV3-9 IGLV4-60 IGLV4-69 IGLV5-45 IGLV6-57 IGLV7-43 IGLV7-46 IGLV9-49 IGSF1 IGSF10 IGSF11 IGSF21 IGSF22
IGSF3 IGSF5 IGSF6 IGSF8 IGSF9 IGSF9B IK IKBIP IKBKB IKBKE IKBKG IKZF1 IKZF2 IKZF3 IKZF4 IKZF5 IL10RA IL10RB IL11 IL11RA IL12A IL12B IL12RB2 IL13 IL13RA1
IL15 IL15RA IL16 IL17B IL17D IL17RA IL17RB IL17RC IL17RD IL17RE IL18 IL18R1 IL19 IL1B IL1R1 IL1R2 IL1RAP IL1RAPL2 IL20 IL20RA IL20RB IL21R IL22RA1 IL23A IL23R
IL24 IL26 IL27RA IL2RA IL2RB IL31 IL31RA IL32 IL34 IL36RN IL40 IL4I1 IL4R IL5 IL5RA IL6 IL6R IL6ST IL7 IL7R IL9 ILDR1 ILDR2 ILF2 ILF3
ILK ILKAP ILRUN IMMP1L IMMP2L IMMT IMP3 IMP4 IMPA1 IMPA2 IMPACT IMPDH1 IMPDH2 IMPG1 INA INAFM1 INAFM2 INAVA INCA1 INCENP INF2 ING1 ING2 ING3 ING4
ING5 INHA INHBA INHBB INHBC INHBE INIP INKA1 INKA2 INMT INMT-MINDY4 INO80 INO80B INO80B-WBP1 INO80C INO80D INO80E INPP1 INPP4A INPP4B INPP5A INPP5B INPP5D INPP5E INPP5F
INPP5J INPP5K INPPL1 INS INSC INSIG1 INSIG2 INSL4 INSL6 INSM1 INSM2 INSR INSRR INSYN1 INSYN2A INSYN2B INTS1 INTS10 INTS11 INTS12 INTS13 INTS14 INTS15 INTS2 INTS3
INTS4 INTS5 INTS6 INTS6L INTS7 INTS8 INTS9 INTU INVS IP6K1 IP6K2 IP6K3 IPMK IPO11 IPO13 IPO4 IPO5 IPO7 IPO8 IPO9 IPPK IQANK1 IQCB1 IQCC IQCE
IQCH IQCK IQCN IQGAP1 IQGAP2 IQGAP3 IQSEC1 IQSEC3 IQUB IRAG1 IRAK1 IRAK1BP1 IRAK2 IRAK3 IRAK4 IREB2 IRF1 IRF2 IRF2BP1 IRF2BP2 IRF2BPL IRF3 IRF5 IRF6 IRF8
IRF9 IRGC IRGM IRGQ IRS1 IRS2 IRS4 IRX1 IRX3 IRX4 IRX5 IRX6 ISCA1 ISCA2 ISCU ISG15 ISG20 ISG20L2 ISL1 ISL2 ISLR ISLR2 ISM1 ISM2 ISOC1
ISOC2 IST1 ISY1 ISYNA1 ITCH ITFG1 ITFG2 ITGA1 ITGA10 ITGA11 ITGA2 ITGA2B ITGA3 ITGA4 ITGA5 ITGA6 ITGA7 ITGA8 ITGA9 ITGAE ITGAM ITGAV ITGAX ITGB1 ITGB1BP1
ITGB2 ITGB3 ITGB3BP ITGB4 ITGB5 ITGB6 ITGB7 ITGB8 ITGBL1 ITIH1 ITIH3 ITIH4 ITIH5 ITIH6 ITK ITLN2 ITM2B ITM2C ITPA ITPK1 ITPKA ITPKB ITPKC ITPR1 ITPR2
ITPR3 ITPRID1 ITPRID2 ITPRIP ITPRIPL1 ITPRIPL2 ITSN1 ITSN2 IVD IVNS1ABP IWS1 IZUMO1 IZUMO4 JADE1 JADE2 JADE3 JAG1 JAG2 JAGN1 JAK1 JAK2 JAK3 JAKMIP1 JAKMIP2 JAKMIP3
JAM2 JAM3 JARID2 JAZF1 JCAD JDP2 JHY JKAMP JMJD1C JMJD4 JMJD6 JMJD7 JMJD8 JMY JOSD1 JOSD2 JPH1 JPH2 JPH3 JPH4 JPT1 JPT2 JRK JRKL JSRP1
JTB JUN JUNB JUND JUP KALRN KANK1 KANK2 KANK3 KANK4 KANSL1 KANSL1L KANSL2 KANSL3 KANTR KARS1 KASH5 KAT14 KAT2A KAT2B KAT5 KAT6A KAT6B KAT7 KAT8
KATNA1 KATNAL1 KATNAL2 KATNB1 KATNBL1 KATNIP KAZALD1 KAZN KBTBD11 KBTBD12 KBTBD13 KBTBD2 KBTBD3 KBTBD4 KBTBD6 KBTBD7 KBTBD8 KCMF1 KCNA1 KCNA2 KCNA3 KCNA4 KCNA5 KCNA6 KCNAB1
KCNAB2 KCNAB3 KCNB1 KCNB2 KCNC1 KCNC2 KCNC3 KCNC4 KCND1 KCND2 KCND3 KCNE2 KCNF1 KCNG1 KCNG2 KCNG3 KCNG4 KCNH1 KCNH2 KCNH3 KCNH4 KCNH5 KCNH6 KCNH8 KCNIP1
KCNIP2 KCNIP3 KCNIP4 KCNJ10 KCNJ11 KCNJ12 KCNJ15 KCNJ18 KCNJ2 KCNJ3 KCNJ4 KCNJ5 KCNJ6 KCNJ8 KCNJ9 KCNK1 KCNK10 KCNK12 KCNK13 KCNK15 KCNK16 KCNK17 KCNK2 KCNK3 KCNK4
KCNK5 KCNK6 KCNK7 KCNK9 KCNMA1 KCNMB3 KCNMB4 KCNN1 KCNN2 KCNN3 KCNN4 KCNQ1 KCNQ2 KCNQ3 KCNQ4 KCNQ5 KCNS1 KCNS2 KCNS3 KCNT1 KCNT2 KCNV1 KCP KCTD1 KCTD10
KCTD11 KCTD12 KCTD13 KCTD14 KCTD15 KCTD16 KCTD17 KCTD18 KCTD19 KCTD2 KCTD20 KCTD21 KCTD3 KCTD5 KCTD6 KCTD7 KCTD8 KCTD9 KDELR1 KDELR2 KDELR3 KDM1A KDM1B KDM2A KDM2B
KDM3A KDM3B KDM4A KDM4B KDM4C KDM4D KDM5A KDM5B KDM5C KDM6A KDM6B KDM7A KDM8 KDR KDSR KEAP1 KGD4 KHDC1 KHDC1L KHDC4 KHDRBS1 KHDRBS2 KHDRBS3 KHK KHNYN
KHSRP KIAA0040 KIAA0232 KIAA0319 KIAA0319L KIAA0408 KIAA0513 KIAA0586 KIAA0753 KIAA0825 KIAA0930 KIAA1143 KIAA1191 KIAA1217 KIAA1328 KIAA1549 KIAA1549L KIAA1586 KIAA1614 KIAA1671 KIAA1755 KIAA1958 KIAA2012 KIAA2013 KICS2
KIDINS220 KIF11 KIF13A KIF13B KIF14 KIF15 KIF16B KIF17 KIF18A KIF18B KIF19 KIF1A KIF1B KIF1C KIF20A KIF20B KIF21A KIF21B KIF22 KIF23 KIF25 KIF26A KIF26B KIF27 KIF2A
KIF2C KIF3A KIF3B KIF3C KIF4A KIF4B KIF5A KIF5B KIF5C KIF6 KIF7 KIF9 KIFAP3 KIFBP KIFC1 KIFC2 KIFC3 KIN KIR2DL3 KIRREL1 KIRREL2 KIRREL3 KISS1 KIT KITLG
KIZ KL KLC1 KLC2 KLC3 KLC4 KLF10 KLF11 KLF13 KLF14 KLF15 KLF16 KLF17 KLF2 KLF3 KLF4 KLF5 KLF6 KLF7 KLF8 KLHDC1 KLHDC10 KLHDC2 KLHDC3 KLHDC4
KLHDC8A KLHDC8B KLHDC9 KLHL11 KLHL12 KLHL13 KLHL17 KLHL18 KLHL2 KLHL20 KLHL21 KLHL22 KLHL23 KLHL24 KLHL25 KLHL26 KLHL27 KLHL28 KLHL29 KLHL3 KLHL30 KLHL31 KLHL32 KLHL35 KLHL36
KLHL38 KLHL4 KLHL41 KLHL42 KLHL5 KLHL6 KLHL7 KLHL8 KLHL9 KLK1 KLK10 KLK11 KLK12 KLK13 KLK14 KLK15 KLK2 KLK3 KLK4 KLK5 KLK6 KLK7 KLK8 KLKB1 KLLN
KLRG1 KLRK1 KMO KMT2A KMT2B KMT2C KMT2D KMT2E KMT5A KMT5B KMT5C KNDC1 KNL1 KNOP1 KNSTRN KNTC1 KPNA1 KPNA2 KPNA3 KPNA4 KPNA5 KPNA6 KPNA7 KPNB1 KPRP
KPTN KRABD1 KRABD2 KRABD3 KRABD4 KRABD5 KRAS KRCC1 KREMEN1 KREMEN2 KRI1 KRIT1 KRR1 KRT10 KRT10-AS1 KRT13 KRT14 KRT15 KRT17 KRT18 KRT19 KRT2 KRT20 KRT222 KRT23
KRT24 KRT26 KRT27 KRT32 KRT33B KRT4 KRT5 KRT6A KRT7 KRT72 KRT78 KRT79 KRT8 KRT80 KRT81 KRT85 KRT86 KRT9 KRTAP10-1 KRTAP10-10 KRTAP10-4 KRTAP12-1 KRTAP12-3 KRTAP15-1 KRTAP17-1
KRTAP19-1 KRTAP19-2 KRTAP19-3 KRTAP19-4 KRTAP2-3 KRTAP2-4 KRTAP20-2 KRTAP4-3 KRTAP4-4 KRTAP4-8 KRTAP5-10 KRTAP5-2 KRTAP5-5 KRTAP6-1 KRTAP9-2 KRTAP9-3 KRTAP9-6 KRTAP9-8 KRTAP9-9 KRTCAP2 KRTCAP3 KRTDAP KSR1 KSR2 KTI12
KTN1 KXD1 KY KYAT1 KYAT3 KYNU L1CAM L2HGDH L3HYPDH L3MBTL1 L3MBTL2 L3MBTL3 L3MBTL4 LACC1 LACRT LACTB LACTB2 LACTBL1 LAD1 LAG3 LAGE3 LAIR1 LAIR2 LALBA LAMA1
LAMA2 LAMA3 LAMA4 LAMA5 LAMB1 LAMB2 LAMB3 LAMB4 LAMC1 LAMC2 LAMC3 LAMP1 LAMP2 LAMP3 LAMP5 LAMTOR1 LAMTOR2 LAMTOR3 LAMTOR4 LAMTOR5 LANCL1 LANCL2 LAP3 LAPTM4A LAPTM4B
LAPTM5 LARGE1 LARP1 LARP1B LARP4 LARP4B LARP6 LARP7 LARS1 LARS2 LAS1L LASP1 LASP1NB LAT2 LATS1 LATS2 LAX1 LAYN LBH LBHD1 LBHD2 LBR LBX1 LBX2 LCA5
LCA5L LCAT LCE1B LCE1C LCE1D LCE1E LCE2B LCE2D LCE3A LCE3B LCE3C LCE3E LCE4A LCK LCLAT1 LCMT1 LCMT2 LCN12 LCN15 LCN2 LCN6 LCN8 LCNL1 LCOR LCORL
LCP1 LCP2 LCT LCTL LDAF1 LDAH LDB1 LDB2 LDB3 LDHA LDHAL6A LDHAL6B LDHB LDHC LDLR LDLRAD2 LDLRAD3 LDLRAD4 LDLRAP1 LDOC1 LEF1 LEFTY1 LEFTY2 LEKR1 LEMD1
LEMD2 LEMD3 LENEP LENG8 LEO1 LEPR LEPROT LEPROTL1 LETM1 LETM2 LETMD1 LFNG LGALS1 LGALS12 LGALS16 LGALS2 LGALS3 LGALS3BP LGALS4 LGALS7 LGALS8 LGALS9 LGALS9C LGALSL LGI2
LGI3 LGI4 LGMN LGR4 LGR5 LGR6 LHB LHCGR LHFPL1 LHFPL2 LHFPL3 LHFPL4 LHFPL5 LHFPL6 LHPP LHX1 LHX2 LHX3 LHX4 LHX6 LHX9 LIAS LIAT1 LIF LIFR
LIG1 LIG3 LIG4 LILRA2 LILRB2 LILRB3 LIMA1 LIMCH1 LIMD1 LIMD2 LIMK1 LIMK2 LIMS1 LIMS2 LIN28A LIN28B LIN37 LIN52 LIN54 LIN7A LIN7B LIN7C LIN9 LINC02693 LINC02694
LINC02898 LINC02961 LINC03040 LINC03041 LINGO1 LINS1 LIPA LIPC LIPE LIPG LIPH LIPT1 LIPT2 LITAF LITAFD LIX1 LIX1L LKAAEAR1 LLGL1 LLGL2 LLPH LMAN1 LMAN1L LMAN2 LMAN2L
LMBR1 LMBR1L LMBRD1 LMBRD2 LMCD1 LMF1 LMF2 LMLN LMNA LMNB1 LMNB2 LMNTD1 LMNTD2 LMO1 LMO2 LMO3 LMO4 LMO7 LMO7DN LMOD1 LMOD2 LMOD3 LMTK1 LMTK2 LMTK3
LMX1A LMX1B LNP1 LNPEP LNPK LNX1 LNX2 LOC102723971 LOC102724159 LOC102724560 LOC102724594 LOC112694756 LOC400499 LOC402624 LOC441493 LOC645967 LOC730098 LONP1 LONP2 LONRF1 LONRF3 LOX LOXHD1 LOXL1 LOXL2
LOXL3 LOXL4 LPAR1 LPAR2 LPAR3 LPAR6 LPCAT1 LPCAT2 LPCAT3 LPCAT4 LPGAT1 LPIN1 LPIN2 LPIN3 LPL LPO LPP LPXN LRAT LRATD1 LRATD2 LRBA LRCH1 LRCH2 LRCH3
LRCH4 LRFN2 LRFN3 LRFN4 LRFN5 LRGUK LRIF1 LRIG1 LRIG2 LRIG3 LRIT1 LRMDA LRP1 LRP10 LRP11 LRP12 LRP1B LRP2 LRP2BP LRP3 LRP4 LRP5 LRP5L LRP6 LRP8
LRPAP1 LRPPRC LRR1 LRRC1 LRRC10 LRRC10B LRRC14 LRRC14B LRRC15 LRRC17 LRRC2 LRRC20 LRRC23 LRRC24 LRRC25 LRRC27 LRRC28 LRRC31 LRRC32 LRRC34 LRRC36 LRRC37A3 LRRC37B LRRC3B LRRC4
LRRC40 LRRC41 LRRC42 LRRC43 LRRC45 LRRC46 LRRC47 LRRC49 LRRC4B LRRC4C LRRC52 LRRC56 LRRC57 LRRC58 LRRC59 LRRC61 LRRC63 LRRC7 LRRC71 LRRC73 LRRC74B LRRC75A LRRC75B LRRC8A LRRC8B
LRRC8C LRRC8D LRRC8E LRRC9 LRRCC1 LRRD1 LRRFIP1 LRRFIP2 LRRIQ1 LRRIQ3 LRRK1 LRRK2 LRRN1 LRRN2 LRRN3 LRRN4 LRRN4CL LRRTM1 LRRTM3 LRRTM4 LRSAM1 LRTM2 LRTOMT LRWD1 LSAMP
LSG1 LSM1 LSM10 LSM11 LSM12 LSM14A LSM14B LSM2 LSM3 LSM4 LSM5 LSM6 LSM7 LSM8 LSMEM1 LSP1 LSR LSS LST1 LTA LTA4H LTAP1 LTB LTB4R LTB4R2
LTBP1 LTBP2 LTBP3 LTBP4 LTBR LTK LTN1 LTO1 LTV1 LUC7L LUC7L2 LUC7L3 LUM LURAP1 LURAP1L LUZP1 LUZP2 LVRN LXN LY6D LY6E LY6G5B LY6G5C LY6G6D LY6H
LY6K LY75 LY86 LYAR LYL1 LYLDT1 LYN LYNX1 LYPD1 LYPD3 LYPD5 LYPD6 LYPD6B LYPLA1 LYPLA2 LYPLAL1 LYRM1 LYRM2 LYRM4 LYRM7 LYRM9 LYSET LYSMD1 LYSMD2 LYSMD3
LYSMD4 LYST LYZ LYZL6 LZIC LZTFL1 LZTR1 LZTS1 LZTS2 LZTS3 M1AP M6PR MAB21L1 MAB21L2 MAB21L3 MACF1 MACIR MACO1 MACROD1 MACROD2 MACROH2A1 MACROH2A2 MAD1L1 MAD2L1 MAD2L1BP
MAD2L2 MADCAM1 MADD MAEA MAEL MAF MAF1 MAFA MAFB MAFF MAFG MAFK MAGEA1 MAGEA10 MAGEA12 MAGEB2 MAGEB6 MAGEC1 MAGEC3 MAGED1 MAGED2 MAGEF1 MAGEH1 MAGEL2 MAGI1
MAGI2 MAGI3 MAGIX MAGOH MAGOHB MAGT1 MAIP1 MAJIN MAK MAK16 MALRD1 MALSU1 MALT1 MAMDC4 MAML1 MAML2 MAML3 MAMLD1 MAMSTR MAN1A1 MAN1A2 MAN1B1 MAN1C1 MAN2A1 MAN2A2
MAN2B1 MAN2B2 MAN2C1 MANBA MANBAL MANEA MANEAL MANF MANSC1 MAOA MAOB MAP1A MAP1B MAP1LC3A MAP1LC3B MAP1LC3B2 MAP1S MAP2 MAP2K1 MAP2K2 MAP2K3 MAP2K4 MAP2K5 MAP2K6 MAP2K7
MAP3K1 MAP3K10 MAP3K11 MAP3K12 MAP3K13 MAP3K14 MAP3K15 MAP3K2 MAP3K20 MAP3K21 MAP3K3 MAP3K4 MAP3K5 MAP3K6 MAP3K7 MAP3K7CL MAP3K8 MAP3K9 MAP4 MAP4K1 MAP4K2 MAP4K3 MAP4K4 MAP4K5 MAP6
MAP6D1 MAP7 MAP7D1 MAP7D2 MAP7D3 MAP9 MAPDA MAPK1 MAPK10 MAPK11 MAPK12 MAPK13 MAPK14 MAPK15 MAPK1IP1L MAPK3 MAPK4 MAPK6 MAPK7 MAPK8 MAPK8IP1 MAPK8IP2 MAPK8IP3 MAPK9 MAPKAP1
MAPKAPK2 MAPKAPK3 MAPKAPK5 MAPKBP1 MAPRE1 MAPRE2 MAPRE3 MAPT MARCHF10 MARCHF11 MARCHF2 MARCHF3 MARCHF4 MARCHF5 MARCHF6 MARCHF7 MARCHF8 MARCHF9 MARCKS MARCOL MARF1 MARK1 MARK2 MARK3 MARK4
MARS1 MARS2 MARVELD1 MARVELD2 MARVELD3 MASP1 MASP2 MAST1 MAST2 MAST3 MAST4 MASTL MAT1A MAT2A MAT2B MATCAP1 MATCAP2 MATK MATN1 MATN2 MATN4 MATR3 MAU2 MAVS MAX
MAZ MB MB21D2 MBD1 MBD2 MBD3 MBD3L1 MBD4 MBD5 MBD6 MBIP MBLAC1 MBLAC2 MBNL1 MBNL2 MBNL3 MBOAT1 MBOAT2 MBOAT4 MBOAT7 MBP MBTD1 MBTPS1 MBTPS2 MC1R
MC2R MC3R MC4R MC5R MCAM MCAT MCC MCCC1 MCCC2 MCEE MCF2L MCF2L2 MCFD2 MCHR1 MCHR2 MCIDAS MCL1 MCM10 MCM2 MCM3 MCM3AP MCM4 MCM5 MCM6 MCM7
MCM8 MCM9 MCMBP MCMDC2 MCOLN1 MCOLN2 MCOLN3 MCPH1 MCRIP1 MCRIP2 MCRS1 MCTP1 MCTP2 MCTS1 MCU MCUB MCUR1 MDC1 MDFI MDFIC MDGA1 MDGA2 MDH1 MDH1B MDH2
MDK MDM2 MDM4 MDN1 MDP1 MDS2 ME1 ME2 ME3 MEA1 MEAF6 MEAK7 MECOM MECP2 MECR MED1 MED10 MED11 MED12 MED12L MED13 MED13L MED14 MED15 MED16
MED17 MED18 MED19 MED20 MED21 MED22 MED23 MED24 MED25 MED26 MED27 MED28 MED29 MED30 MED31 MED4 MED6 MED7 MED8 MED9 MEF2A MEF2B MEF2C MEF2D MEGF10
MEGF11 MEGF6 MEGF8 MEGF9 MEI1 MEIG1 MEIKIN MEIOB MEIOC MEIS1 MEIS2 MEIS3 MELK MELTF MEMO1 MEN1 MEOX1 MEOX2 MEPCE MERTK MESD MESP1 MESP2 MEST MET
METAP1 METAP1D METAP2 METRN METRNL METTL1 METTL13 METTL14 METTL15 METTL16 METTL17 METTL18 METTL21A METTL22 METTL23 METTL24 METTL25 METTL25B METTL26 METTL27 METTL2A METTL2B METTL3 METTL4 METTL5
METTL6 METTL8 METTL9 MEX3A MEX3B MEX3C MEX3D MFAP1 MFAP2 MFAP3 MFAP3L MFAP4 MFAP5 MFF MFGE8 MFHAS1 MFN1 MFN2 MFNG MFSD1 MFSD11 MFSD12 MFSD2A MFSD2B MFSD6
MFSD8 MGA MGAM MGAM2 MGARP MGAT1 MGAT2 MGAT3 MGAT4A MGAT4B MGAT4C MGAT4D MGAT5 MGAT5B MGLL MGME1 MGMT MGP MGRN1 MGST1 MGST2 MGST3 MIA MIA2 MIA3
MIB1 MIB2 MICAL1 MICAL2 MICAL3 MICALL1 MICALL2 MICB MICOS10 MICOS10-NBL1 MICOS13 MICU1 MICU2 MICU3 MID1 MID1IP1 MID2 MIDEAS MIDN MIEF1 MIEF2 MIEN1 MIER1 MIER2 MIER3
MIF MIF4GD MIGA1 MIGA2 MIIP MIMS1 MIMS2 MINAR1 MINDY1 MINDY2 MINDY3 MINDY4 MINK1 MINPP1 MIOS MIOX MIP MIPEP MIPOL1 MIR1915HG MIR9-1HG MIS12 MIS18A MIS18BP1 MISFA
MISO1 MISP MISP3 MITD1 MITF MIX23 MIXL1 MKI67 MKKS MKLN1 MKNK1 MKNK2 MKRN1 MKRN2 MKRN2OS MKRN3 MKS1 MLC1 MLEC MLF1 MLF2 MLH1 MLH3 MLIP MLKL
MLLT1 MLLT10 MLLT3 MLLT6 MLNR MLPH MLST8 MLX MLXIP MLXIPL MLYCD MMAA MMAB MMACHC MMADHC MMD MME MMEL1 MMGT1 MMP10 MMP11 MMP14 MMP15 MMP16 MMP17
MMP19 MMP2 MMP23B MMP24 MMP24OS MMP25 MMP28 MMP3 MMP7 MMP9 MMRN1 MMRN2 MMS19 MMS22L MMUT MN1 MNAT1 MND1 MNMIP1 MNS1 MNT MNX1 MOAP1 MOB1A MOB1B
MOB2 MOB3A MOB3B MOB3C MOB4 MOBP MOCOS MOCS1 MOCS2 MOCS3 MOG MOGAT1 MOGAT2 MOGAT3 MOGS MOK MON1A MON1B MON2 MORC1 MORC2 MORC3 MORC4 MORF4L1 MORF4L2
MORN1 MORN2 MORN3 MORN4 MORN5 MOSMO MOSPD1 MOSPD2 MOSPD3 MOV10 MOV10L1 MOXD1 MPC1 MPC1L MPC2 MPDU1 MPDZ MPG MPHOSPH10 MPHOSPH6 MPHOSPH8 MPHOSPH9 MPI MPIG6B MPL
